microRNA set: SGMS1
Species: Homo sapiens
Database: miEAA, NPInter mature

microRNAs (4):
- hsa-miR-142-3p
- hsa-miR-455-3p
- hsa-miR-487b-3p
- hsa-miR-744-3p
